Organism: Caenorhabditis elegans
Source: Gene Ontology annotations
Aspect: biological process
Evidence codes: IBA biological aspect of ancestor; IDA direct assay; IEA electronic annotation; IMP mutant phenotype

Genes annotated directly (5):
- atg-4.1 (Cysteine protease atg-4.1): involved in, IDA PMID:22767594; IBA
- ced-9 (Apoptosis regulator ced-9): involved in, IDA PMID:18776901; IDA PMID:19575016
- egl-21 (Carboxypeptidase E): involved in, IMP PMID:17564681; IBA
- lonp-2 (Lon protease homolog 2, peroxisomal): involved in, IBA; IEA
- sep-1 (Separin homolog sep-1): involved in, IMP (has input cpar-1; happens during metaphase/anaphase transition of meiosis I) PMID:25919583

Genes annotated directly: involved in, IBA (69):
aex-5, atg-4.2, B0205.1, B0205.9, B0212.3, bli-4, C16A11.3, C16A11.4, C17B7.8, C17C3.15, C49C3.8, CD4.8, cpd-1, cpd-2, csp-1, F09D12.2, F19C6.4, F28H6.4, F42G10.1, H05C05.2, H12I13.1, M57.1, nas-39, nep-1, nep-10,
nep-11, nep-12, nep-13, nep-16, nep-17, nep-18, nep-2, nep-20, nep-21, nep-22, nep-23, nep-24, nep-25, nep-26, nep-3, nep-4, nep-5, nep-6, nep-8, nep-9, ogr-2, R05D7.2, rom-5, set-24, set-5,
T28A11.17, T28A11.20, T28A8.3, T28A8.4, T28A8.5, T28A8.6, try-1, Y14H12B.2, Y19D10B.6, Y45F10C.1, Y57A10A.2, Y57A10A.4, Y57A10A.5, Y57A10A.8, Y73B3B.1, Y97E10AR.3, Y97E10AR.4, ZK402.1, ZK402.5

Genes annotated directly: involved in, IEA; IBA (5):
aph-1, aph-2, hop-1, sel-12, spe-4

Shown not to apply (1):
- F41C6.4 (Peptidase M13 N-terminal domain-containing protein;Peptidase_M13 domain-containing protein): involved in, IBA

Further genes annotated to more specific terms (26):
ced-3, egl-3, fce-1, fce-2, grd-1, grd-11, grd-2, hog-1, kpc-1, lgmn-1, mig-17, myrf-1, myrf-2, psd-1, qua-1, spe-39, spg-7, tra-3, vps-41, wrt-1, wrt-4, wrt-6, wrt-7, wrt-8, Y47C4A.1,
ymel-1

GO term: protein processing
Any protein maturation process achieved by the cleavage of a peptide bond or bonds within a protein. Protein maturation is the process leading to the attainment of the full functional capacity of a protein.
Identifier: GO:0016485
Synonyms: protein maturation by peptide bond cleavage; protein maturation by peptide bond hydrolysis
Parent terms: is a proteolysis; is a protein maturation
Child terms with annotated genes: vacuolar protein processing (3); protein autoprocessing (16); protein splicing (9); zymogen activation (2); mitochondrial protein processing (3); CAAX-box protein processing (2); dibasic protein processing (1); signaling receptor ligand precursor processing (4)
